Organism: Homo sapiens
Source: DisGeNET, all sources
Class: Disease or Syndrome

Score 0.3 or more (34):
ATXN2, ATXN1, GRM1, CACNA1A, ATXN7, FOXC1, GFI1, GRID2, MME, PPP2R2B, PRKCG, SPTBN2, TRPC3, CACNA1G, RUBCN, STUB1, NOP56, AFG3L2, CIC, TDP2, WWOX, ANO10, CWF19L1, SNX14, SCYL1,
ELOVL5, UBA5, RBM17, TTBK2, VWA3B, SYT14, ATXN1L, TGM6, CCDC88C

Score 0.1 to 0.3 (2):
LY6E, ATXN3

Score below 0.1, mostly text-mined (40):
TSHZ1, RAI1, TARDBP, IGFALS, SLC6A3, SOD1, HPGDS, ACTB, APP, CAT, FAP, ITPR1, LHCGR, MTHFR, PAH, PRKN, PLA2G1B, SDHC, SLC18A2, SOD3, STAU1, TBP, TPO, YWHAZ, ZFYVE9,
GSTO1, HDAC9, CIT, REM1, SEPTIN3, SAR1A, JPH3, TRPV4, PINK1, RGS8, GSTO2, SLCO6A1, PLB1, GSTK1, ATXN2-AS

Disease: Spinocerebellar Ataxia Type 2
UMLS: C0752121
